Disease: Oculocutaneous albinism type 1A
Species: Homo sapiens
Database: Orphanet rare diseases and associated genes
Description: A severe form of oculocutaneous albinism type 1 (OCA1) characterized by complete absence of melanin and manifesting as white hair and skin, blue, fully translucent irises, nystagmus and misrouting of the optic nerves.
Identifier: ORPHA:79431
Parent terms: is a Oculocutaneous albinism type 1

Associated genes (1):
- TYR (tyrosinase): disease-causing germline mutation(s) (loss of function), PMID:20301345
